Disease: spinocerebellar ataxia 28
Species: Danio rerio
Database: Alliance of Genome Resources disease annotations
Description: An autosomal dominant cerebellar ataxia that is characterized by progressive ataxia, dysarthria, hyperreflexia, ophthalmoparesis, nystagmus and ptosis, and has material basis in mutation in the AFG3L2 gene.
Identifier: DOID:0050977
Synonyms: SCA28; spinocerebellar ataxia type 28
Parent terms: is a autosomal dominant cerebellar ataxia
Evidence codes: IEA electronic annotation

Associated genes (1):
- afg3l2 (AFG3 like matrix AAA peptidase subunit 2): implicated via orthology, IEA based on AFG3 (Sce), AFG3L2 (Hsa), Afg3l2 (Mmu), YTA12 (Sce)
